Organism: Homo sapiens
Source: Harmonizome
Disease- or phenotype-causing gene mutations for heritable human diseases or phenotypes curated from biomedical publications

## adrenal hyperplasia, congenital, due to 11-beta-hydroxylase deficiency
Genes: CYP11B1

## myopathy, reducing body, x-linked, severe early-onset
Genes: FHL1

## homocysteine, total plasma, elevated
Genes: CTH

## {glucocorticoid therapy, response to}
Genes: GLCCI1

## cone-rod dystrophy 11
Genes: RAX2

## histiocytoma, angiomatoid fibrous, somatic
Genes: CREB1

## neutropenia, severe congenital 1, autosomal dominant
Genes: ELANE

## peroxisome biogenesis disorder 3a (zellweger)
Genes: PEX12

## {?sle susceptibility}
Genes: CR1

## [high molecular weight kininogen deficiency]
Genes: KNG1

## {myelodysplastic syndrome, susceptibility to}
Genes: GATA2

## natural killer cell and glucocorticoid deficiency with dna repair defect
Genes: MCM4

## glucocorticoid resistance
An Orphanet summary for this disease is currently under development. However, other data related to the disease are accessible from the Additional Information menu located on the right side of this page. (Orphanet Rare Disease Ontology, Orphanet_786)
Genes: NR3C1

## glucocorticoid deficiency, due to acth unresponsiveness
Genes: MC2R

## aldosteronism, glucocorticoid-remediable
Genes: CYP11B1

## glucocorticoid deficiency 4
Genes: NNT

## glucocorticoid deficiency 2
Genes: MRAP

## glucocorticoid deficiency 3
Genes: GCCD3

## vlcad deficiency
Very long-chain acyl-CoA dehydrogenase (VLCAD) deficiency (VLCADD) is an inherited disorder of mitochondrial long-chain fatty acid oxidation with a variable presentation including: cardiomyopathy, hypoketotic hypoglycemia, liver disease, exercise intolerance and rhabdomyolysis. (Orphanet Rare Disease Ontology, Orphanet_26793)
Genes: ACADVL

## {aerodigestive tract cancer, squamous cell, alcohol-related, protection against}
Genes: ADH1B

## nonsmall cell lung cancer, somatic
Genes: BRAF, IRF1, PIK3CA

## leukoencephalopathy with vanishing white matter
Genes: EIF2B1, EIF2B2, EIF2B3, EIF2B5

## leukemia, acute t-cell lymphoblastic
Genes: MLLT10, PICALM


Collection: OMIM Gene-Disease Associations
